# PD231423

Organism: Homo sapiens
Source: Probes & Drugs

Targets (8):
- LMNA (lamin A/C): biochemical pActivity 5.0
- HSD17B10 (hydroxysteroid 17-beta dehydrogenase 10): biochemical pActivity 4.5
- MAPT (microtubule associated protein tau): biochemical pActivity 4.55
- KDM4E (lysine demethylase 4E): biochemical pActivity 4.5
- FTL (ferritin light chain): biochemical pActivity 4.3
- ALDH1A1 (aldehyde dehydrogenase 1 family member A1): biochemical pActivity 4.45
- RAB9A (RAB9A, member RAS oncogene family): biochemical pActivity 5.45
- HPGD (15-hydroxyprostaglandin dehydrogenase): biochemical pActivity 4.45
